GO term: lysophospholipid translocation
Species: Canis lupus familiaris
Database: Gene Ontology annotations
Description: The movement of a lysophospholipid molecule from one leaflet of a membrane bilayer to the opposite leaflet.
Identifier: GO:0140329
Parent terms: is a phospholipid translocation; is a lysophospholipid transport
Aspect: biological process
Evidence codes: IEA electronic annotation

Genes annotated directly (1):
- MFSD2A (MFSD2 lysolipid transporter A, lysophospholipid): involved in, IEA
